Set: STK11
Organism: Homo sapiens
Source: Harmonizome dataset KEA Substrates of Kinases
Set type: kinase
Association: substrate-kinase associations from low-throughput or high-throughput phosphoproteomics data
Measurement: association by data aggregation
serine/threonine kinase 11. This gene, which encodes a member of the serine/threonine kinase family, regulates cell polarity and functions as a tumor suppressor. Mutations in this gene have been associated with Peutz-Jeghers syndrome, an autosomal dominant disorder characterized by the growth of polyps in the gastrointestinal tract, pigmented macules on the skin and mouth, and other neoplasms. Alternate transcriptional splice variants of this gene have been observed but have not been thoroughly characterized. [provided by RefSeq, Jul 2008] (NCBI Entrez Gene Database, 6794)
Link: http://www.ncbi.nlm.nih.gov/gene/6794

Genes (23):
BRSK1 BRSK2 MARK1 MARK2 MARK3 MARK4 MELK MOB4 NUAK1 NUAK2 PAK1 PRKAA1 PRKAA2 PTEN SIK1 SIK2 SIK3 SMAD4 SNRK STK10 STK11 STRADA TP53
